Organism: Rattus norvegicus
Source: Alliance of Genome Resources disease annotations
Evidence codes: IEA electronic annotation

Associated genes (1):
- Sycp2 (synaptonemal complex protein 2): implicated via orthology, IEA based on SYCP2 (Hsa)

Disease: spermatogenic failure 1
A spermatogenic failure that is characterized by autosomal recessive inheritance of spermatogenic failure resulting from meiotic defects.
Identifier: DOID:0070188
Synonyms: oligochiasmatic infertility; oligochiasmic infertility; oligosynaptic infertility; SPGF1
Parent terms: is a spermatogenic failure
